Organism: Homo sapiens
Source: Harmonizome dataset HMDB Metabolites of Enzymes
Set type: metabolite
Association: protein-metabolite associations by manual literature curation
Measurement: association by literature curation

Genes (34):
APOA1, APOA4, APOA5, APOB, APOC3, APOE, CD36, CEL, CES1, CETP, CPT1A, CPT1B, CPT2, DGAT1, DGAT2, LIPA, LIPC, LIPE, LIPF, LIPG, LPL, MGLL, MOGAT1, MOGAT2, MOGAT3,
MTTP, P4HB, PLB1, PNLIP, PNLIPRP1, PNLIPRP2, PNPLA3, PNPLA4, SLC27A1

Gene set: TG(20:4(5Z,8Z,11Z,14Z)/18:3(6Z,9Z,12Z)/22:5(4Z,7Z,10Z,13Z,16Z))
Link: http://www.hmdb.ca/metabolites/HMDB54191
